# joint

Organism: Drosophila melanogaster
Source: FlyBase phenotype annotations (phenotypic class, or the anatomical structure affected)

Genes whose perturbation gives this phenotype (1):
- ct (cut): ct<C145> (somatic clone) PMID:18820445
